Organism: Homo sapiens
Source: Harmonizome dataset TargetScan Predicted Conserved microRNA Targets
Set type: microRNA
Association: target gene-microRNA associations predicted using conserved miRNA seed sequences
Measurement: association by computational motif search

Genes (113):
- COPS2 (COP9 signalosome subunit 2)
- ACVR1C (activin A receptor type 1C)
- GNAT1 (G protein subunit alpha transducin 1)
- FBXO41 (F-box protein 41)
- NMNAT2 (nicotinamide nucleotide adenylyltransferase 2)
- TFDP1 (transcription factor Dp-1)
- SLC4A1 (solute carrier family 4 member 1 (Diego blood group))
- FBXL7 (F-box and leucine rich repeat protein 7)
- CNOT4 (CCR4-NOT transcription complex subunit 4)
- SIAH3 (siah E3 ubiquitin protein ligase family member 3)
- OCLN (occludin)
- HIPK3 (homeodomain interacting protein kinase 3)
- SIX4 (SIX homeobox 4)
- STAG3L4 (STAG3 cohesin complex component like 4 (pseudogene))
- MED1 (mediator complex subunit 1)
- PURB (purine rich element binding protein B)
- ZRANB1 (zinc finger RANBP2-type containing 1)
- RALB (RAS like proto-oncogene B)
- NAB2 (NGFI-A binding protein 2)
- SENP1 (SUMO specific peptidase 1)
- CLHC1 (clathrin heavy chain linker domain containing 1)
- MAPT (microtubule associated protein tau)
- RYBP (RING1 and YY1 binding protein)
- DHX35 (DEAH-box helicase 35)
- LAMP2 (lysosome associated membrane protein 2)
- GRM5 (glutamate metabotropic receptor 5)
- RBM15 (RNA binding motif protein 15)
- PDS5A (PDS5 cohesin associated factor A)
- RGS14 (regulator of G protein signaling 14)
- BMERB1 (bMERB domain containing 1)
- DIRAS2 (DIRAS family GTPase 2)
- CDH13 (cadherin 13)
- NUCKS1 (nuclear casein kinase and cyclin dependent kinase substrate 1)
- PPP1R16B (protein phosphatase 1 regulatory subunit 16B)
- YLPM1 (YLP motif containing 1)
- ERF (ETS2 repressor factor)
- HNRNPA2B1 (heterogeneous nuclear ribonucleoprotein A2/B1)
- CHTF8 (chromosome transmission fidelity factor 8)
- PCNX1 (pecanex 1)
- BET1L (Bet1 golgi vesicular membrane trafficking protein like)
- ETS1 (ETS proto-oncogene 1, transcription factor)
- MED26 (mediator complex subunit 26)
- SCAMP1 (secretory carrier membrane protein 1)
- IPO7 (importin 7)
- CAMTA2 (calmodulin binding transcription activator 2)
- CAMK2G (calcium/calmodulin dependent protein kinase II gamma)
- STIM2 (stromal interaction molecule 2)
- ANKRD34A (ankyrin repeat domain 34A)
- AMMECR1 (AMMECR nuclear protein 1)
- PAX6 (paired box 6)
- PTGR3 (prostaglandin reductase 3)
- PPP3CB (protein phosphatase 3 catalytic subunit beta)
- PFN1 (profilin 1)
- FAM131B (family with sequence similarity 131 member B)
- MYLK (myosin light chain kinase)
- KLHDC10 (kelch domain containing 10)
- RLIM (ring finger protein, LIM domain interacting)
- C15orf32 (chromosome 15 putative open reading frame 32)
- ANKRD17 (ankyrin repeat domain 17)
- FGF14 (fibroblast growth factor 14)
- C11orf58 (chromosome 11 open reading frame 58)
- SIAH1 (siah E3 ubiquitin protein ligase 1)
- CSK (C-terminal Src kinase)
- DCUN1D5 (defective in cullin neddylation 1 domain containing 5)
- PPP3R1 (protein phosphatase 3 regulatory subunit B, alpha)
- RHOV (ras homolog family member V)
- ADAMTS5 (ADAM metallopeptidase with thrombospondin type 1 motif 5)
- SCN8A (sodium voltage-gated channel alpha subunit 8)
- TMOD2 (tropomodulin 2)
- EFNB3 (ephrin B3)
- IQSEC1 (IQ motif and Sec7 domain ArfGEF 1)
- FLRT3 (fibronectin leucine rich transmembrane protein 3)
- PCNX3 (pecanex 3)
- YY1 (YY1 transcription factor)
- SRSF10 (serine and arginine rich splicing factor 10)
- LRRC41 (leucine rich repeat containing 41)
- CREBZF (CREB/ATF bZIP transcription factor)
- SATB1 (SATB homeobox 1)
- SMARCD1 (SWI/SNF related BAF chromatin remodeling complex subunit D1)
- SPOPL (speckle type BTB/POZ protein like)
- USP46 (ubiquitin specific peptidase 46)
- XPO4 (exportin 4)
- RORA (RAR related orphan receptor A)
- TRHDE (thyrotropin releasing hormone degrading enzyme)
- EIF5A (eukaryotic translation initiation factor 5A)
- CACNA1E (calcium voltage-gated channel subunit alpha1 E)
- NR3C1 (nuclear receptor subfamily 3 group C member 1)
- CTDSPL2 (CTD small phosphatase like 2)
- EIF4EBP2 (eukaryotic translation initiation factor 4E binding protein 2)
- ZFAND5 (zinc finger AN1-type containing 5)
- NFIB (nuclear factor I B)
- LRRC10B (leucine rich repeat containing 10B)
- KLC2 (kinesin light chain 2)
- TSHZ2 (teashirt zinc finger homeobox 2)
- SCRT1 (scratch family transcriptional repressor 1)
- KALRN (kalirin RhoGEF kinase)
- RREB1 (ras responsive element binding protein 1)
- SRF (serum response factor)
- MAP3K3 (mitogen-activated protein kinase kinase kinase 3)
- RSKR (ribosomal protein S6 kinase related)
- CAMK2B (calcium/calmodulin dependent protein kinase II beta)
- KLF3 (KLF transcription factor 3)
- MR1 (major histocompatibility complex, class I-related)
- MED19 (mediator complex subunit 19)
- HDAC4 (histone deacetylase 4)
- TLL2 (tolloid like 2)
- ULK2 (unc-51 like autophagy activating kinase 2)
- CACNB1 (calcium voltage-gated channel auxiliary subunit beta 1)
- MGAT3 (beta-1,4-mannosyl-glycoprotein 4-beta-N-acetylglucosaminyltransferase)
- TMEM178B (transmembrane protein 178B)
- RUNX1T1 (RUNX1 partner transcriptional co-repressor 1)
- DIO2 (iodothyronine deiodinase 2)
- LHFPL4 (LHFPL tetraspan subfamily member 4)

Set: hsa-miR-4641
Link: http://www.targetscan.org/cgi-bin/targetscan/vert_70/targetscan.cgi?mirg=hsa-miR-4641
